Gene set: DOCK6
Species: Homo sapiens
Database: Harmonizome dataset NURSA Protein-Protein Interactions
Description: dedicator of cytokinesis 6. This gene encodes a member of the dedicator of cytokinesis (DOCK) family of atypical guanine nucleotide exchange factors. Guanine nucleotide exchange factors interact with small GTPases and are components of intracellular signaling networks. The encoded protein is a group C DOCK protein and plays a role in actin cytoskeletal reorganization by activating the Rho GTPases Cdc42 and Rac1. Mutations in this gene are associated with Adams-Oliver syndrome 2. [provided by RefSeq, Dec 2011] (NCBI Entrez Gene Database, 57572)
Link: http://www.ncbi.nlm.nih.gov/gene/57572
Set type: interacting protein
Association: protein-protein associations by co-occurrence of proteins in complexes recovered using IP-MS
Measurement: protein complex by immuno-precipitation followed by mass spectrometry

Genes (2):
DOCK7, LRCH1
